# Sperm cells, Intestine

Organism: Danio rerio
Source: singleCellBase
Tissue: Intestine

Markers, PMID 32092251 (1):
spag6

Papers: Single-cell RNA sequencing reveals size-dependent effects of polystyrene microplastics on immune and secretory cell populations from zebrafish intestines
